Set: Parkinsonism
Species: Homo sapiens
Database: Harmonizome dataset DISEASES Text-mining Gene-Disease Association Evidence Scores 2025
Description: Characteristic neurologic anomaly resulting form degeneration of dopamine-generating cells in the substantia nigra, a region of the midbrain, characterized clinically by shaking, rigidity, slowness of movement and difficulty with walking and gait. (Human Phenotype Ontology, HP_0001300)
Set type: disease
Association: gene-disease associations from automated text-mining of biomedical literature
Measurement: association by text-mining

Genes (1392):
SNCA, SLC6A3, PRKN, LRRK2, PARK7, PINK1, MAPT, ATP13A2, TH, TARDBP, PLA2G6, MAOB, VPS35, SLC18A2, ATP1A3, FBXO7, C9orf72, APP, SYNJ1, DNAJC6, GRN, PANK2, FMR1, PSEN1, WDR45,
DRD2, APOE, COMT, VPS13C, DDC, MAOA, POLG, DNAJC13, FUS, DCTN1, ATXN2, SPG11, TAF1, HTT, GDNF, NEFL, GCH1, RAB39B, BDNF, CHCHD2, YWHAQ, CHMP2B, VCP, BCHE, PRNP,
C19orf12, UCHL1, DNAH8, SNCAIP, LRTOMT, THAP1, PSEN2, HTR2A, SOD1, HTRA2, SLC20A2, CACNA1A, GIGYF2, TMEM230, NOTCH2NLC, ATXN3, ACHE, GPR37, SLC39A14, PTRHD1, COQ2, SNCB, CDK5, CP, PRKRA,
GFAP, RAB29, SLC30A10, NOTCH2NLA, TOR1A, MYORG, TBP, TWNK, HTR1A, NR4A2, ATXN7, MFN2, CYCS, SGCE, AIF1, IL1B, TMEM175, VPS13A, PPP1R1B, PHF1, SPG7, GSK3B, SYT11, SQSTM1, IGLON5,
CASP3, EIF4G1, TOMM20, DNM1L, IL6, COASY, BACE1, SEPTIN5, HSPA8, DRD1, TFAM, CYP2D6, ATXN10, HSPA4, CHAT, TREM2, PPP2R2B, FA2H, NGF, SLC11A2, ATP7B, PANK1, ANO3, DLG4, ZFYVE26,
PITX3, CALB1, OPTN, DNAJC12, MFN1, SLC6A4, TNF, RBFOX3, ALB, UBQLN2, CTSD, DRD3, SYN1, ACTB, SH3GL2, PXDNL, PXDN, AKT1, GAPDH, BIN1, ADORA2A, SNCG, GNAL, PPARGC1A, SPR,
TPPP, FTL, HTR2C, VDAC1, POLG2, CHCHD10, DNAJC5, SLC1A2, MTOR, ZNF746, GRIN2B, PARL, SYT12, LGALS4, ATXN1, TMEM106B, SLC39A8, NRTN, BCL2, PVALB, CREB1, VPS26A, HCRT, SPAST, BECN1,
GPX8, GPX5, GPX6, RAB10, PDYN, GPX2, GPX7, SNAP25, RING1, GPX3, FIG4, TAC1, FIS1, RHOT1, ATP1A2, ATXN3L, VIM, TSPO, AFG3L2, LGI1, UBE2L3, SLC6A2, CNTNAP2, SORL1, GRM5,
TFEB, MAP2, INS, PSAP, SLC17A7, MAP1B, PNKD, SYP, VAPB, MBP, GRIA1, SIGMAR1, GRIN2A, HMOX1, NEFH, SLC17A6, S100B, NPC1, LMX1A, TBK1, FYN, QDPR, LAMP1, RD3, CACNA1D,
CSF1R, TOMM40, UBE2S, ULK1, HSP90AA1, PRRT2, VAMP2, LRP10, SLC1A3, CKMT1B, ALS2, ATG7, GBA2, CKB, CKM, CKMT2, KIF5A, TFRC, HSP90AB1, PRKACA, SIRT1, PRKACG, PRKACB, NFE2L2, CALCOCO2,
DNAJB2, DCAF17, PNMA2, AMPH, STUB1, TUBB4A, AP5Z1, FXN, JUN, PACRG, MOBP, ATN1, USP30, DBH, DNM1, PRL, DNAJB1, SOD2, VPS29, PDE10A, CALM3, FOS, IFNG, GAD1, NDUFS4,
RAB5A, ATP6AP2, SETX, CALML6, PDGFB, ATG5, CALML3, CALML4, CALML5, BAX, TRIM32, GSR, RIT2, PPP2R5D, LRRK1, RAB8A, MECP2, GAK, OPA1, ATP13A1, GAD2, PTEN, SMPD1, TP53, IL10,
UBE2K, GRM2, VPS13D, DPP6, WARS2, CAMK2A, GABARAPL2, GABARAPL1, DPYSL5, CCDC62, SYN3, ACO1, THY1, CLU, ABCA7, PICALM, SMN1, MUL1, CIZ1, HDAC6, MATR3, CHM, PTGS2, KCND3, NPC2,
SMN2, TLR4, KCNC3, H1-2, DPP10, ITPR1, HNRNPA2B1, HNRNPA1, STX1B, PENK, CLN3, DENR, NES, GABARAP, WIPI1, TRPM7, SYN2, MAPK3, INA, STX6, PANK3, DGUOK, FOSB, CTSB, UGCG,
GALC, MFF, KCNJ6, XPR1, KCTD17, IL1A, SH3GL3, NTRK2, IGF1, TXN, BNIP3L, SYT1, NOS1, SFTPC, AIMP2, SPTBN2, SCARB2, PIK3CG, PNPLA6, ADCY5, STXBP1, MAP1A, BCL2L1, SORT1, KMT2B,
PIK3CB, ACO2, FGF2, PIK3CD, ACE2, PRKCG, PPARG, CA4, SLC18A1, NCSTN, LINGO1, REEP1, NFKB1, RAB3A, FGF14, PIK3CA, MAP1LC3B, KEAP1, TGFB1, NOP56, CRP, KHDRBS1, SLC2A1, NDUFS2, HSPA9,
ACE, GRM1, IREB2, SIRT2, SV2A, LAMP2, SLC18A3, TRAK1, HSPA5, GRIN2D, UBQLN1, RAB1A, HTR2B, PIK3C3, OMA1, GLUL, BAG5, RBM8A, TIA1, CASP1, CASP9, UQCRC1, JPH3, MBNL1, NLRP3,
CDNF, RIC3, UBE2E2, SRC, OPA3, HTR1B, AARS2, SYNGR3, CD4, NQO1, SLC25A4, SH3GL1, CD68, PURA, MCOLN1, CCL2, UBE2L6, GRIA2, ACMSD, SLC40A1, ATG9A, PPT1, SLC32A1, LYST, SLC6A1,
ARIH1, KIF1A, NOTCH3, TUBA4A, ENO2, PDGFRB, ARSA, YME1L1, NRXN1, PSENEN, CYP1A2, KCNA3, MIEF2, SLC6A5, RAB35, ZFPM1, CYP27A1, ST13, FUNDC1, TTBK2, HSPB1, GLA, TMEM240, TTBK1, NBR1,
MYC, CANX, EN1, RHOT2, EIF2AK3, GPNMB, DGKQ, FOXA2, SKP1, IL2, COQ8A, PGK1, GRM4, HPCA, PPIG, SNAPIN, AMBRA1, CYP3A4, MCCC1, CHI3L1, SYNJ2, RAB11A, TOMM70, PNOC, CD300C,
IDE, RNF19A, VPS26B, CLN6, DRD4, ATG12, PANK4, TOMM7, SMAD9, IL4, CYBB, WDR45B, GNAO1, NTF3, HSPB3, APLP1, CALB2, ITGAM, UNC13A, BNIP3, TRAP1, NDUFA10, TLR2, MARCHF5, RAB7A,
WASHC5, APH1A, LRP4, GLB1, STH, NEDD4, ZUP1, CD8A, PHF6, MT1E, CELF1, DYRK1A, MMEL1, SACS, DCX, NPY, CTSF, EGF, AGFG1, PLP1, PTH, NRGN, SPG21, MIEF1, PAH,
CLN5, NMNAT2, NTRK1, ATP7A, PGAM5, TXNDC9, SUMO1, HNRNPDL, WIPI2, MAP1S, UBE3A, VAC14, CNBP, NUS1, PPIF, ASAH1, SHH, ATP4A, OGA, ATP12A, HSPB2, NOS2, CX3CL1, SCN1A, MAP3K5,
CXCL8, MCU, PRDX3, INPP5F, ATP10B, DNAJB6, MBNL2, ATF6, SIRT3, ATG14, CAST, SLC25A27, COX4I1, HIP1R, ADORA1, ATOX1, SLC30A1, APTX, MAF, TYROBP, POMC, MPV17, NEUROG2, IL18, CTNNB1,
SLC30A3, DROSHA, NRXN2, PICK1, RRM2B, FGF8, NEFM, CTSS, RB1CC1, SST, DGCR8, CX3CR1, GFRA1, RELN, TGM6, GCG, GSK3A, PFN1, CNP, MOG, MAPK8, SEZ6L2, LRP12, GDAP1, TRA2B,
TRIM11, OPRM1, RAB40AL, SLCO6A1, SCN8A, ATG13, SOX2, TMEM119, VPS13B, TFB2M, GTPBP2, STX17, CACNA1C, RBFOX1, CNTF, GAP43, RANBP2, KCTD7, SOX1, SLC41A1, ADAM10, LMX1B, L1CAM, EPS15, DRD5,
RILPL1, CAPN1, PHGDH, SURF1, XBP1, HNRNPC, OLIG2, DARS2, ATM, PSMD4, SERAC1, HLA-DRB5, TBC1D15, TSPAN16, KLC1, FGF20, KLK6, CACNA1B, SSBP1, CTRL, UBQLN4, RIC8B, CD2AP, STK39, CNR1,
SIPA1L2, TAX1BP1, ADRB2, ARRB2, GSTM2, CS, PABPC1, EEA1, USP15, HIF1A, GRIN1, SLC30A2, PIK3R4, ZNF202, CFL1, SLC9A6, FOXG1, CUL1, SCN2A, CHIT1, CFL2, NFE2, RGS2, GPX4, XDH,
TBC1D24, LRP1, ERN1, GRIK2, RFC1, MANF, REL, HSPBP1, DNM3, NDUFS3, SLC6A8, TYR, ATP2C1, SEPTIN4, EIF2AK2, SHANK3, OCLN, RMDN3, ATL1, RAB5B, TXN2, ENTPD2, CAV1, RNF216, NKRF,
ELOVL7, TPP1, HDAC9, MAP3K13, MMP9, FOXO3, FAAH, PAF1, ATG3, GLP1R, TTR, ITPR3, LINGO2, TECPR2, DNER, PTS, HAMP, MBNL3, PLK2, SUCLG1, ATG16L1, CASP8, MSN, CLTC, NTS,
IGF2R, KLC4, MLNR, HRH1, PDSS2, KLF4, CLN8, MFSD8, MGME1, GRM3, VAMP4, SLC25A14, PARP1, FTH1, ADNP, NEK1, DDIT3, DPYSL2, STAT3, H3C13, H3-4, H3C12, KLC2, UBQLN3, SNPH,
GPR37L1, ZIC4, VGF, LTF, H3-3B, SLC6A11, APLP2, H3-5, CFAP410, SLC17A5, TRIM8, VAMP8, TBL1X, NHLRC1, RPS6KB1, SLC39A13, PDSS1, HPRT1, AGT, ITM2B, DICER1, RGS4, ARC, CEL, POU5F1,
SNX1, IFNB1, GLO1, PTBP1, ESR1, REN, GRID2, EIF4E, GRIK1, ICAM1, HFE, ANKK1, LRPPRC, TMTC1, EPG5, TOMM22, MAPK1, WDFY3, MPO, UBE2N, MEF2D, DISC1, ALDH7A1, MARK2, USP8,
SV2C, CDC37, ARRB1, GABRA1, B4GALNT1, SHC2, CCL5, ABL1, DYNC1H1, UNC119, SLC1A1, PIKFYVE, RASD2, EPO, FXR2, DNAJA1, GHRL, UQCRFS1, ANG, TAAR1, ATG101, NRF1, GPHN, KIF5C, KLC3,
POLR3A, INSR, MME, HOMER1, APAF1, VPS16, MAP1LC3A, HTR1D, PSMF1, TRPV1, NPEPPS, LSM2, CLTCL1, GRIN2C, CASP6, CAPN2, ARG1, CYP2E1, CUL3, HSPB8, RABIF, BAG1, GP2, TBC1D5, PLEKHG4,
CRYZ, RAB32, HLA-DRA, PRKCD, NOVA1, CD200, CLIP1, GPT, POLRMT, RASA1, UVRAG, B3GALT4, PIK3C2A, OXT, NDUFS1, LEP, LOX, GLRX, CCNF, FLOT1, SDF4, KCNA1, HTR7, FGA, HSP90B1,
SNAP29, DMPK, IAPP, COQ7, FAM47E, ATG10, REPS1, NDUFA9, SUCLA2, NEDD4L, IL17A, PPP2CA, PCBD1, SRSF6, ANK1, SDHA, SLC30A4, SRSF1, NFKBIA, BST1, ATP1A4, COXFA4, NIPSNAP1, ZFYVE1, USP14,
IFNA1, PAX6, XK, ATP6V0A1, TTC19, MAP3K12, CHRM1, FBXO47, ALDH2, MADD, TBC1D17, OTX2, HS1BP3, FKBP4, FGF13, TSC2, ATG2A, CST3, CXCL10, GIPC1, SLC6A13, DBN1, CACNA1G, RANGAP1, RNASEH1,
UCP2, STX1A, ANK2, POTEF, CYP2C19, MGLL, EIF2S1, MS4A6A, GRIA4, PLD2, TJP1, CACNB4, RELA, SLC9A7, BAG3, SLC30A9, CACNA1E, KANSL1, MTHFR, CCL3, NIPA1, AR, SRSF2, MT3, FXR1,
EGFR, UQCRC2, CGAS, NANOG, NMNAT1, TUBB3, MAPK14, PON1, TRAF6, TTPA, EIF2B2, CSF2, SLC2A13, PTPRC, CSTB, SEC24B, RYR1, NDUFS7, AVP, MAP1LC3C, AP4M1, RPTOR, PHB2, CASP2, AGER,
CD33, PPARA, DNM2, DMD, SLC39A12, GSTM1, FAM47E-STBD1, TMPRSS2, PC, PNPLA8, TPO, CDC42, GABBR1, UBA1, ADI1, SYT4, ENO1, SRRM2, COX10, KCNQ2, SCO2, HAPLN1, COQ5, LRP8, DNTT,
CYP2B6, AGO2, HRH3, RIN3, KIF1C, CISD1, IMMT, LMNB1, DNAJB8, TAF4, CRHR1, AUP1, NOS3, CREBBP, ALDH1A1, VIP, CFTR, ANK3, CRH, EPHX2, USP19, IRF2BPL, RHEB, ADH1C, COX4I2,
RIPK1, SLC8B1, LRP5, PRKAR1B, SLC22A3, MYD88, PTBP2, CD44, HDAC1, MMRN1, CLDN5, ANXA11, SLC12A5, TIMM8A, SMCR8, GRIA3, SLC30A7, SUMO2, PRKG1, HAP1, FGF5, RHO, KLHL11, RPH3A, GCDH,
COX15, SIAH3, ARG2, ITK, NGFR, UBC, PTPN5, VPS4A, RAB8B, CHGB, FIGN, CNTN1, DNMT1, FGF4, WASHC4, RTN4R, CSF1, ANP32A, MEF2C, ELAVL4, SLC25A46, ELAVL3, GFRA2, NEUROD1, PRDX2,
SFPQ, NUCKS1, NSF, AAAS, YKT6, TENM4, RTN2, FN1, MYH14, EARS2, TSG101, GCLC, GSN, TLR3, IL13, GPR55, ATP6V1A, MB, COA7, SYBU, FGF10, SCO1, KCNC1, SAA2, CHRM4,
CAMK4, MAP2K4, CA1, TRH, CCS, FGF17, FGF22, UBAP1, BCL2L11, EGR1, SLC19A3, FGF9, FGF6, ATF4, STAT1, NIPSNAP2, MMP3, INPP5D, SCARB1, NPTX2, SLC30A6, IKBKB, COL6A3, ABCA1, PABPC4L,
FGF16, REEP2, ANXA5, PSMC4, KARS1, TRAK2, RIMS1, OTC, FGF18, CD36, SLC39A7, CDKL5, SYVN1, CD63, TFR2, HMGCR, WASHC1, ERVW-1, DDIT4, UBE2D2, FGF3, CPLX1, MAPRE3, ESR2, NLGN4X,
CASS4, FBXL4, NDUFV2, HSPA1B, ADRM1, CYP2U1, HPGDS, SLC8A3, IGDCC3, STMN2, DHDDS, LIN28A, SNX3, CYP2C9, NOG, CYP7B1, AP4S1, FURIN, RUBCN, NOTCH2NLB, CTSL, POLR3B, MAG, BSCL2, SHMT1,
GOLPH3, WWOX, SLC1A6, SLC16A2, GJA1, HSPA1A, HMGB1, APOA1, A2M, CCK, ANO10, EWSR1, RYR2, PLEK, SAA1, MTX1, ZNF134, TUBA1A, PLEK2, ATP2C2, MAPK8IP1, PDHA1, NLGN1, WAS, SLC30A5,
TMEM229B, P2RY12, PODXL, OPN4, FGF7, TNFRSF1A, VPS39, ABI3, CD81, MICU1, CHRNA6, IL34, DIABLO, GNL2, EIF3E, RHOA, ESRRA, DLD, SAMD12, ATAT1, VCAM1, PKM, NR3C1, DUOX1, DNAJC19,
HNRNPH2, RDX, DES, STBD1, ATP1B4, IRS1, SLC39A1, C3, TMEM163, G3BP1, KAT2B, DAO, UBE4B, TK2, CDR2, THAP11, SNX27, TMBIM4, ST3GAL2, ULK2, PLAT, AGTR1, PLD3, UBB, MDM2,
GJC2, HCLS1, GSTP1, SLC1A4, MARK1, YWHAH, VPS54, CYBRD1, NDUFAF6, ABCB1, CDK5R1, TPM3, NDUFA2, NDUFB8, FABP3, APOB, PCSK1N, HUWE1, KCND2, GUSB, DAB1, SLC39A6, PSMB8, SNAP91, SLC25A37,
APOD, EP300, GABBR2, CD200R1, PER2, TUBB2A, DDHD1, SGK1, UBR4, ATP1A1, TYMP, PCBP2, WBP1L, CCND1, SARM1, PSMD5, SNX14, LRRC37A, BICD2, GRM8, UNC13B, STIM1, TNFRSF21, LMNA, SRPK3,
CLPP, GRM7, GNAQ, COX5A, SIAH1, B2M, NRXN3, GPR88, MAN2C1, SYNE1, BAG2, FOXO1, STK32B, STEAP3, ADCYAP1, RAB12, FERMT2, DNA2, ANKRD23, SLC2A3, ATP5F1D, PPCDC, NLGN3, BEAN1, BECN2,
SIL1, SREBF1, NDUFV1, PGK2, FASLG, HAGH, BRCA1, IDH2, TDP1, SLC11A1, AP4E1, PRDX1, H6PD, COQ4, SIRT5, RRM1, USP35, CD38, KAT2A, ALDH1L1, RET, MANBA, NDUFA5, VAMP7, WNT1,
DAPK1, COX17, RGS10, UBR1, VDAC2, SIDT1, ATL3, SNAP23, EPHA1, SRSF11, P4HB, TLR9, SLC2A4, NPTXR, CAMK2B, LIMK1, GZMM
